Organism: Homo sapiens
Source: Enrichr library BioPlex 2017
Set type: proteins that physically interact with the named protein or belong to its complex
Resource: http://bioplex.hms.harvard.edu/

Genes (18):
ANKRD26, CENPH, COG4, CYTH1, CYTH2, HMMR, KIAA0319L, PCM1, POTEI, PSMC3, PSMD9, SACK1D, STIM1, TMTC4, TNIP2, TRAF5, UNC13B, VPS53

Set: CCDC40
